Gene set: U251MG
Species: Homo sapiens
Database: Harmonizome dataset DepMap CRISPR Gene Dependency
Link: https://depmap.org/portal/cell_line/ACH-000232
Set type: cell line
Association: gene-cell line associations by sensitivity of cell line to gene knockdown
Measurement: relative cell proliferation

Genes (137):
SAMSN1 LDHB OR2M3 SEC11A OR4M1 POTED OR2L13 FANK1 GTF2H5 RBM11 OR1C1 INPP5K OR2T8 OR2B11 OR2M5 ECHS1 OR2M2 SOX2 NEDD9 RARRES2 CPXCR1 SUPT3H OR2W3 OR4K2 PLEKHH3
EVA1A LIPI RBBP7 OR2T27 OR2M4 OR2M7 PUS3 CENPO SFR1 LIFR OR4N5 ROCK2 OR2T29 OR2G6 MTSS2 RAD51B OR4K5 UGT1A3 G6PD ARHGDIA PGM5 JAK1 BDNF CLEC18B GJA1
PHF21A ZWILCH RADIL RLIM POTEH OR2L5 ALG10 GTPBP8 ZNF236 SLC16A2 TICAM2 ZNF462 TMEM59L RBFA NARS2 TFB1M DNAJC19 PIGC SEPTIN14 POU2F1 DRAM1 TMEM26 OR2T10 CLDN1 CCND3
SUPT7L XRCC1 ASH1L EGLN3 STAT3 IQGAP3 RNASEH2A TRMT1 ELAVL1 ZNF587 ATP5MGL RALBP1 ERCC6L MRPL2 APEX1 ZBTB2 OR2T5 SPATA31A7 IFITM2 GOLT1B FJX1 TCAF1 CWF19L1 SEC62 SCAI
OR6F1 TEAD1 KRTAP12-4 CENPP DSCC1 CEP55 OR5AC2 POLG DLEU7 GNG5 TDG HS3ST3A1 ZNF264 RBIS NME6 CCDC82 MRM3 CENPU PFDN4 MRPL22 TM6SF2 RRAGD TMEM242 COMMD1 ARMC5
PIK3CB FOLH1 MORC2 LRRC3B PAMR1 NGRN HSD17B12 PTDSS1 OR13F1 GALNTL5 HLA-C ACSL3
